Organism: Nakaseomyces glabratus CBS 138
Source: Gene Ontology annotations
Aspect: biological process
Evidence codes: IEA electronic annotation

Genes annotated directly (1):
- CAGL0I08217g: acts upstream of or within, IEA

GO term: CAAX-box protein processing
The second process in a series of specific posttranslational modifications to the CAAX box region of CAAX box proteins, in which the last three amino acids of the protein (AAX) are removed by proteolysis.
Identifier: GO:0071586
Parent terms: is a protein processing; part of CAAX-box protein maturation
